PMC6955744 F5
Homo sapiens, Enrichr library PFOCR Pathways 2023

Study: PMC6955744
Set type: genes read from a pathway figure of a published paper
Resource: https://pfocr.wikipathways.org/

Genes (10):
SMAD4, SKI, GRB2, AR, VDR, HOXC8, PITX2, NODAL, GSC, TLX2
